Organism: Drosophila melanogaster
Source: Gene Ontology annotations
Aspect: biological process
Evidence codes: IBA biological aspect of ancestor; IEA electronic annotation; IMP mutant phenotype; ISS sequence or structural similarity

Genes annotated directly (15):
- ebo (ellipsoid body open): involved in, IEA; IBA
- Ranbp21 (Ranbp21): involved in, IEA
- Clbn (Caliban): involved in, IMP PMID:16103875
- Hph (HIF prolyl hydroxylase): involved in, IMP PMID:19587118
- Ranbp16 (Ranbp16): involved in, ISS; IBA
- Vhl (von Hippel-Lindau): involved in, IMP PMID:19587118
- CG42390 (uncharacterized protein): involved in, IBA
- mbo (members only): involved in, IBA
- Ran-like (Ran-like): involved in, ISS; IBA
- RanGAP (Ran GTPase activating protein): involved in, IMP PMID:11702947
- Cse1 (Chromosome segregation 1): involved in, IMP PMID:11944946; IBA
- emb (embargoed): involved in, IMP PMID:10924475; IMP PMID:16103875; IMP PMID:19587118; IEA
- RanBP3 (Ran binding protein 3): involved in, IMP PMID:17682050; IBA
- Ran (Ran): involved in, ISS; IBA
- Nup160 (Nucleoporin 160kD): involved in, IBA

GO term: protein export from nucleus
The directed movement of a protein from the nucleus into the cytoplasm.
Identifier: GO:0006611
Synonyms: protein export from cell nucleus; protein export out of nucleus; protein transport from nucleus to cytoplasm; protein-nucleus export
Parent terms: is a intracellular protein transport; is a nuclear export
